Organism: Danio rerio
Source: FishEnrichr library Phenotype GeneRIF Predicted zscore
Set type: genes predicted for the term from their co-expression with genes already linked to it

Genes (74):
- akt2 (AKT serine/threonine kinase 2)
- bhlhe22 (basic helix-loop-helix family, member e22)
- buc (bucky ball)
- cacna1aa (calcium voltage-gated channel subunit alpha1 Aa)
- cacng2a (calcium voltage-gated channel auxiliary subunit gamma 2a)
- caprin2 (caprin family member 2)
- ccdc136b (coiled-coil domain containing 136b)
- cdh2 (cadherin 2, type 1, N-cadherin (neuronal))
- chd5 (chromodomain helicase DNA binding protein 5)
- clstn1 (calsyntenin 1)
- cmlc1 (cardiac myosin light chain-1)
- cplx2a (complexin 2a)
- crhb (corticotropin releasing hormone b)
- dmxl2 (Dmx like 2)
- dtnba (dystrobrevin, beta a)
- eepd1 (endonuclease/exonuclease/phosphatase family domain containing 1)
- elovl4b (ELOVL fatty acid elongase 4b)
- eno2 (enolase 2)
- epha4a (eph receptor A4a)
- flii (FLII actin remodeling protein)
- furinb (furin, paired basic amino acid cleaving enzyme b)
- gabrb2a (gamma-aminobutyric acid type A receptor subunit beta2a)
- gapdh (glyceraldehyde-3-phosphate dehydrogenase)
- gas6 (growth arrest specific 6)
- gja1b (gap junction protein alpha 1b)
- glra1 (glycine receptor, alpha 1)
- gpib (glucose-6-phosphate isomerase b)
- gpx4b (glutathione peroxidase 4b)
- hspb11 (heat shock protein, alpha-crystallin-related, b11)
- hspb7 (heat shock protein family B (small) member 7)
- kcnh6a (potassium voltage-gated channel subfamily H member 6a)
- kif1b (kinesin family member 1B)
- macf1a (microtubule actin crosslinking factor 1a)
- mbpa (myelin basic protein a)
- mid1ip1l (MID1 interacting protein 1, like)
- mlc1 (modulator of VRAC current 1)
- msrb3 (methionine sulfoxide reductase B3)
- mt2 (metallothionein 2)
- mtbl (metallothionein-B-like)
- mylipa (myosin regulatory light chain interacting protein a)
- myo18aa (myosin XVIIIAa)
- ndrg1b (N-myc downstream regulated 1b)
- ndrg4 (NDRG family member 4)
- nppa (natriuretic peptide A)
- nppb (natriuretic peptide B)
- nus1 (NUS1 dehydrodolichyl diphosphate synthase subunit)
- nxph1 (neurexophilin 1)
- oxt (oxytocin)
- park7 (parkinson protein 7)
- prkar1aa (protein kinase, cAMP-dependent, regulatory, type I, alpha (tissue specific extinguisher 1) a)
- pvalb7 (parvalbumin 7)
- rab11a (RAB11a, member RAS oncogene family)
- rock2a (rho-associated, coiled-coil containing protein kinase 2a)
- rtn4a (reticulon 4a)
- s100b (S100 calcium binding protein, beta (neural))
- scn8aa (sodium channel, voltage gated, type VIII, alpha subunit a)
- shox (shox homeobox)
- slc17a7a (solute carrier family 17 member 7a)
- slc1a2b (solute carrier family 1 member 2b)
- slc25a25a (solute carrier family 25 member 25a)
- slc4a4a (solute carrier family 4 member 4a)
- smyd5 (SMYD family member 5)
- snap25a (synaptosome associated protein 25a)
- sptan1 (spectrin alpha, non-erythrocytic 1)
- thrb (thyroid hormone receptor beta)
- tjp2b (tight junction protein 2b (zona occludens 2))
- tnnt2a (troponin T type 2a (cardiac))
- trim63a (tripartite motif containing 63a)
- vdac2 (voltage-dependent anion channel 2)
- zar1 (zygote arrest 1)
- zbtb4 (zinc finger and BTB domain containing 4)
- zeb1b (zinc finger E-box binding homeobox 1b)
- zp2.5 (zona pellucida glycoprotein 2, tandem duplicate 5)
- zp3 (zona pellucida glycoprotein 3)

Gene set: efferent neuron
